TFAP2B (transcription factor AP-2 beta)
Homo sapiens, ChEA3 tissue library, adipose

Content: genes co-expressed with the factor in samples of this tissue

Co-expressed genes (300):
TNFSF15, CA14, RBM22P2, RP1-34L19.1, RP11-15G8.1, FAM74A4, SLC36A2, PEAK3, AKNAD1, ZNF285, NR6A1, EPHX4, AC012454.4, SLC18A1, RBFOX3, POU2F3, TMEM239, CFAP107, NLGN3, AGBL2, ATP8A2, TAT, RP11-548H18.2, AICDA, UNC93B3,
PABPC1L2A, TNRC18P3, NOL4, RP11-451G4.2, MIP, Z69890.1, MEIOSIN, BEND2, NIFKP4, OR7E21P, OR7E55P, SLC35G3, MKRN9P, KB-1980E6.2, AC009948.7, CCNB3P1, NEUROD1, THRAP3P1, CTB-60B18.10, TBC1D3JP, PHF5AP1, BRD7P1, RP3-455H14.1, MTRF1LP2, MDGA2,
RP11-525E9.1, AP000357.4, KRTAP5-4, STK33P1, CRB1, HMGN1P30, DNAJC19P1, OR7E148P, RP3-347M6.2, CH507-42P11.1, RP11-159K7.1, OR4F6, RP11-375N9.2, HTATSF1P1, RP11-356C4.6, YBX2P1, MKI67P1, PRAMEF17, UBE2V1P9, RP11-179A10.2, CBX1P2, SEC63P2, RP4-673D20.6, PTGES3P3, CCNL2P1,
RP11-349G13.3, XKR4, TUBBP2, RP11-109N23.5, RP5-928E24.4, LRRC19, RP11-603J24.7, RBMXP4, RPL6P2, IL1RAPL1, ADD2, ABC13-47656900H15.1, RPL7P10, MIR9-1HG, EEF1A1P31, CYP51A1P2, SLC13A1, C10orf67, AC008686.1, HNF4A, STPG2, UBTFL11, RPS4XP13, ABC7-42418200C9.1, DAW1,
AANAT, AOC1, AC140076.1, RP11-680E19.1, SERBP1P5, RP11-567O18.1, RP11-694O4.1, SERPIND1, LCA5L, SH3TC2, WI2-89927D4.1, CENPUP2, RP11-423E7.1, RP11-820K3.2, RP11-47F1.1, RPS13P2, RP11-72K17.1, RPS7P1, AC083899.1, CTD-2017C7.3, GBA3, TAGLN2P1, FTOP1, USP27X, PSMC1P2,
RP1-296G17.3, SMIM18, EEF1A1P33, OTUD4P1, TPT1P4, AC005752.10, ALG1L1P, LPAR3, TPI1P1, COL19A1, GCNT3, AC138517.6, IFITM10, TNIP3, ZNF786, RP11-571F15.3, TAS2R3, FTH1P11, NKX3-1, NRBF2P5, RP1-179N16.3, AL031664.1, TMEM266, CACNA1E, RP11-234A1.1,
NFE2L3P1, TUBBP1, MYH7B, TMEM121B, TPH1, KCTD9P1, ZNF492, MARVELD2, AP004289.2, GJA1P1, LIN52, RP11-101E3.5, GP1BA, DDX11L9, TMEM105, WBP2NL, NUCLEOLINP1, DLGAP1, RP11-484L7.1, CTD-2521M24.13, RP11-270M14.1, OPRK1, AC074141.3, AC004076.9, SLC52A1,
BIRC7, PRKCZ, SLC26A4, FTH1P7, KRT18P5, PLD5, SUCLG2P4, SFI1, PPIAL4G, RNF39, DPP6, CCR4, MTCO3P11, ARHGAP44, HDAC1P2, SYCP3, TTC39C, MYO15A, WIPF3, ATP2C2, SEZ6L2, CACNA1A, KCNMB1, RPL7P21, PPIL6,
VRK3, RP11-44F14.1, BCORP1, CD3G, EEF1A1P25, B3GALT1, BTBD9, RP11-542C16.2, PCDHGB6, EFR3B, SERAC1, MIA2, CTD-2370N5.3, BTNL8, ZNF483, STK31, PCSK2, AKAP3, RP11-38O23.4, CDKL1, SLC25A48, TIMM50, MMACHC, LGI1, PGBD4,
RNASEH2B, SYT12, TRIM72, CSPG5, KCNJ15, ZSWIM1, FGF8, MIR1915HG, KCTD4, SULT1A1, FAM186B, FBXO24, PCDH15, GDAP1L1, CFAP157, LANCL3, SLC60A2P1, TATDN2P3, KCNJ3, DPF3, ZNF280B, ZBTB8B, LTB4R, LRRC37A, CYCSP35,
AUNIP, C6orf132, PPM1N, RP11-44M6.3, NDE1, MSX1, FBXO36, HMGN2P3, RSKR, PARD6B, ELAVL3, GPATCH2, ALG14, ETFBKMT, GBP1P1, GDPGP1, CNNM2, CELF5, HSPA1B, ATP1A4, AGAP14P, PSMC1P10, SLC15A1, MYO3B, RP11-354K4.1,
DSTNP1, SCUBE1, EFNA5, CLC, ZNF200, MIMS1, MS4A10, LRAT, MS4A2, RPS6KA6, MIX23, GPR157, INPP5F, DCLRE1C, RPL7P9, BPNT1, METTL2A, RPGRIP1, SAMD12, SLC30A7, RP11-217O12.1, SLX4IP, SHISA2, B4GALT1, ZNF546
